Relations of Homo sapiens TBX21 in MSigDB transcription factor motif sets, through Pathway Commons

TBX21 has its expression controlled by EBF2; LEF1; OR5I1; STAT1 [PMID 12734330]; STAT2; TP53.